Organism: Mus musculus
Source: Gene Ontology annotations
Aspect: biological process
Evidence codes: IEA electronic annotation; IMP mutant phenotype; ISO sequence orthology

Genes annotated directly (10):
- Chst4 (carbohydrate sulfotransferase 4): involved in, IMP PMID:16227985
- Gcnt1 (glucosaminyl (N-acetyl) transferase 1, core 2): involved in, IMP PMID:9881978
- Selp (selectin, platelet): involved in, IMP PMID:10894166
- St3gal4 (ST3 beta-galactoside alpha-2,3-sialyltransferase 4): involved in, IMP PMID:25498912; IEA; ISO
- Fut4 (fucosyltransferase 4): involved in, IMP PMID:10894166; IMP PMID:11485743
- Ccr2 (C-C motif chemokine receptor 2): acts upstream of or within, IMP PMID:9342361
- Elane (elastase, neutrophil expressed): involved in, ISO; IEA
- Sele (selectin, endothelial cell): involved in, IMP PMID:10894166
- Fut7 (fucosyltransferase 7): involved in, IMP PMID:10894166; IMP PMID:11485743; IMP PMID:15843584
- Chst2 (carbohydrate sulfotransferase 2): involved in, IMP PMID:16227985

Genes annotated directly: involved in, ISO (5):
Pawr, Capn1, Ptafr, Gp1ba, Itga4

GO term: positive regulation of leukocyte tethering or rolling
Any process that activates or increases the frequency, rate or extent of leukocyte tethering or rolling.
Identifier: GO:1903238
Synonyms: up regulation of leukocyte tethering or rolling; up-regulation of leukocyte tethering or rolling; upregulation of leukocyte tethering or rolling
Parent terms: is a regulation of leukocyte tethering or rolling; is a positive regulation of leukocyte adhesion to vascular endothelial cell
Regulates: positively regulates leukocyte tethering or rolling
